Organism: Homo sapiens
Source: CellMarker 2.0
Tissue: Lung
Condition: Non-small Cell Lung Cancer

Marker genes (19):
- MZB1 (marginal zone B and B1 cell specific protein): experiment (PMID 35216676)
- SUSD3 (sushi domain containing 3): experiment (PMID 35216676)
- IGHGP (immunoglobulin heavy constant gamma P (non-functional)): experiment (PMID 35216676)
- CD79A (CD79a molecule): experiment (PMID 34804043)
- IGHG1 (immunoglobulin heavy constant gamma 1 (G1m marker)): experiment (PMID 32580738)
- GCSAM (germinal center associated signaling and motility): experiment (PMID 35216676)
- AICDA (activation induced cytidine deaminase): experiment (PMID 35216676)
- XBP1 (X-box binding protein 1): experiment (PMID 35216676)
- HSP90B1 (heat shock protein 90 beta family member 1): experiment (PMID 35216676)
- TNFRSF17 (TNF receptor superfamily member 17): reported as BCMA; experiment (PMID 32580738, 35216676)
- SDC1 (syndecan 1): experiment (PMID 34804043)
- FKBP11 (FKBP prolyl isomerase 11): experiment (PMID 35216676)
- CD38 (CD38 molecule): experiment (PMID 32580738)
- IGHA2 (immunoglobulin heavy constant alpha 2 (A2m marker)): experiment (PMID 35216676)
- IGLC7 (immunoglobulin lambda constant 7): experiment (PMID 35216676)
- IGLL5 (immunoglobulin lambda like polypeptide 5): experiment (PMID 35216676)
- DERL3 (derlin 3): experiment (PMID 35216676)
- IGHG2 (immunoglobulin heavy constant gamma 2 (G2m marker)): experiment (PMID 35216676)
- IRAG2 (inositol 1,4,5-triphosphate receptor associated 2): reported as LRMP; experiment (PMID 35216676)

Cell type: Plasma cell, Lung, Non-small Cell Lung Cancer
Cell Ontology: CL:0000786
Papers: Single-cell transcriptome and antigen-immunoglobin analysis reveals the diversity of B cell in non-small cell lung cancer. Genome biology 2020 (PMID 32580738) | Single-Cell RNA Sequencing Reveals the Heterogeneity of Tumor-Associated Macrophage in Non-Small Cell Lung Cancer and Differences Between Sexes. Frontiers in immunology 2021 (PMID 34804043) | Intratumoral plasma cells predict outcomes to PD-L1 blockade in non-small cell lung cancer. Cancer cell 2022 (PMID 35216676)
